# protein tyrosine kinase binding

Organism: Homo sapiens
Source: Harmonizome dataset GO Molecular Function Annotations 2025
Set type: molecular function
Association: gene-molecular function associations from curated gene annotations
Measurement: association by literature curation

Genes (83):
ALKAL1, SOCS5, ACP4, NEDD9, ANGPT1, NOX4, GRB14, GRM5, ALKAL2, KHDRBS1, NRG1, NCK2, FLT3LG, ITGAX, GP6, RACK1, PTPN2, GRAPL, TREM2, DUSP3, GFRAL, PTPN14, CD4, CEACAM4, PIK3R2,
CEACAM21, CEACAM7, BLNK, PITPNM1, CD247, FIZ1, MMACHC, TRIM6-TRIM34, MAP3K7, SQSTM1, PLCG2, PITPNM2, TOB1, TP53, BANK1, HYAL2, SHC1, SHC3, PCNA, ELMO2, DOCK4, PTPN11, PHYHIP, ANGPT4, EPHA4,
ERBB2, GPRC5B, SHC2, NRG3, STK4, DUSP22, PTPN1, HSP90AA1, NCK1, CDH5, ANGPT2, CPNE3, ARHGEF16, ITGB1, CEACAM20, BMPR2, GAS6, SH2B3, TJP2, CLASP2, PRR7, ACVR1, SHC4, CASS4, RNF41,
MMAB, CORIN, CBL, CEACAM1, CRK, CRKL, PITPNM3, SIRPA

Link: http://amigo.geneontology.org/amigo/term/GO:1990782
